Organism: Mus musculus
Source: miEAA, NPInter mature

microRNAs (4):
- mmu-miR-324-5p
- mmu-miR-335-5p
- mmu-miR-342-3p
- mmu-miR-582-5p

microRNA set: NONMMUG005510
